# KLF7 (KLF transcription factor 7)

Organism: Homo sapiens
Source: ChEA3 tissue library, muscle
Content: genes co-expressed with the factor in samples of this tissue

Co-expressed genes (300):
PTPRJ, FRMD4A, ITGB3, TMEM165, TMEM87B, EDEM1, PRR5L, B4GALT1, SEC24D, AKT3, OSMR, SEC14L2, ATP2C1, NUMB, MYO1E, ZC3H12A, MTMR2, AFAP1, GNAQ, FNDC3B, PICALM, MAML2, AGFG1, NCOA7, IL4R,
SEC24A, ACTR3, RAP1B, RIPK2, MSN, ENTPD7, LAMC1, IQGAP1, SPOCD1, SLC39A14, TRAF3, NHS, CMIP, PTBP3, TTPAL, ELOVL5, KCTD20, CORO1C, SERPINB8, ERV3-1, CDK17, TMEM181, SPTLC2, ANKIB1, CREB3L2,
TCP11L1, SIPA1L1, GLIPR1, IER3, NOTCH2, WNK4, GALNT10, MYO9B, PTGS2, RBMS2, FKBP14, IKBIP, CHSY1, GFPT2, ASAP2, DLC1, EVI5, PLOD1, LIF, LIPG, ADAMTS2, ARPC5, ADAMTS12, PAPPA, PIK3C2A,
ANKRD42, TMEM44, ITGB1, FN1, TBC1D9, ATP13A3, PRKAA1, CAP1, PARVA, KLHL5, STX12, ATF6, APBB2, UGCG, PRICKLE2, TNFRSF10D, SEC31A, PXDN, RASA2, TRIO, WDFY2, ITGA5, EMC1, GLIS3, LOXL2,
LMAN1, GNB4, WWC2, ZSWIM6, INHBA, BMAL2, ZNF841, KIAA0753, DOCK5, DOCK7, CRIM1, STK10, SSR1, SERPINE1, LUZP1, SRPK2, PTPN12, EXT2, SPRED3, PAK2, CKAP4, VASP, SPOCK1, ADAM10, AMMECR1,
PGM3, NBPF14, SPHK1, SLC9B2, PALM2AKAP2, CCN1, PLK3, PDIA5, XYLT1, PDE8A, ALDH1L2, PPP1R18, CTTNBP2NL, PSEN1, NIPA1, CD200, TNFRSF10B, MAP1B, PAWR, ADCY7, ZNF117, FAS, STX2, SNX30, UGGT1,
YIPF5, CDC50A, NBPF10, SRPX2, GLG1, MYOF, TMOD3, RP2, SLC41A2, SPRED1, DYNC1LI2, AXL, UBP1, SRGN, AFF4, SPATS2, POLH, NFKBIZ, PIK3CD, MAP4K5, ERI1, ZFC3H1, BAZ1A, ETV6, HSPG2,
CALU, B4GALT4, CASP4, ARSJ, TXNDC5, CBLB, FERMT2, FBN1, TGOLN2, RAB22A, NOTCH2NLA, ACTN1, C1QTNF1, SGTB, TLN1, BCL10, FAM114A1, LRP12, ERO1A, TRIM44, GSDME, SNX7, SSH1, PDIA3, GNG12,
NDEL1, RAI14, DOCK1, PDCD6IP, LRRC59, ADSS2, WDFY1, XPO6, SLC25A43, ARHGEF10, MYH9, RRBP1, MYO1B, UBASH3B, ZSWIM4, DGKA, ROCK1, ELK3, ACLY, CCN2, ANTXR2, PRRC1, ADORA2B, SWAP70, SLC30A7,
CNRIP1, CACNG7, ATP11C, CYFIP1, TMED7, INSYN2B, PARP4, KDELR3, PIP4K2A, CPD, DYRK3, SLAMF9, CDCP1, ENC1, PLAUR, DUSP18, GALNT4, GFPT1, PGM2, TGIF1, IL17RA, HEG1, UAP1, CDR2, PPP4R1L,
MYO10, FLNB, CCIN, KDELR2, SNTB2, ZDHHC9, CEP164, GNAI3, ICAM1, TRAF5, KIAA1549L, SLFN11, SEC23B, EIF2AK4, RP11-48O20.5, C2CD2, CTBS, TNFAIP3, YES1, ZFP69B, ACTR2, COL1A2, SOWAHC, CDC42SE1, RAB32,
USP12, TPM4, MINDY2, NPAS2, CALHM5, UBE2J1, C17orf107, ADGRL4, AP3B1, WDR1, PTPRF, ADPGK, PDZD8, ARSB, STT3A, FGF2, SH3RF1, SEL1L3, DNAJC3, MYO5A, RDH11, ITPRIP, TLR4, LDLR, SS18
